carbon-nitrogen ligase activity, with glutamine as amido-N-donor
Schizosaccharomyces pombe, Gene Ontology annotations

Catalysis of the transfer of the amide nitrogen of glutamine to a substrate. Usually composed of two subunits or domains, one that first hydrolyzes glutamine, and then transfers the resulting ammonia to the second subunit (or domain), where it acts as a source of nitrogen.

Identifier: GO:0016884
Parent terms: is a ligase activity, forming carbon-nitrogen bonds
Child terms with annotated genes: GMP synthase (glutamine-hydrolyzing) activity (2); NAD+ synthase (glutamine-hydrolyzing) activity (1); asparagine synthase (glutamine-hydrolyzing) activity (1); carbamoyl-phosphate synthase (glutamine-hydrolyzing) activity (3); phosphoribosylformylglycinamidine synthase activity (1); glutaminyl-tRNA synthase (glutamine-hydrolyzing) activity (3)
Aspect: molecular function
Evidence codes: IEA electronic annotation

Genes annotated directly (3):
- gta1 (glutamyl-tRNA amidotransferase alpha subunit): enables, IEA
- aim41 (mitochondrial aspartyl/glutamyl-tRNA amidotransferase subunit B-related Aim41): enables, IEA
- gta2 (glutamyl-tRNA amidotransferase beta subunit Gta2): enables, IEA

Further genes annotated to more specific terms (8):
gua2, ade3, arg5, asn1, ura1, qns1, arg4, gta3
